Organism: Bos taurus
Source: Gene Ontology annotations
Aspect: biological process
Evidence codes: IEA electronic annotation; ISS sequence or structural similarity

Genes annotated directly (4):
- CENATAC (centrosomal AT-AC splicing factor): involved in, IEA
- RECQL5 (RecQ like helicase 5): involved in, IEA
- SMARCAD1 (SWI/SNF-related, matrix-associated actin-dependent regulator of chromatin, subfamily a, containing DEAD/H box 1): involved in, ISS
- TOP3A (DNA topoisomerase III alpha): involved in, IEA

Further genes annotated to more specific terms (6):
A0ACM8Q8X2, NCAPH2, M1AP, DIS3L2, TEX14, ESPL1

GO term: chromosome separation
The cell cycle process in which paired chromosomes are detached from each other. Chromosome separation begins with the release of cohesin complexes from chromosomes; in budding yeast, this includes the cleavage of cohesin complexes along the chromosome arms, followed by the separation of the centromeric regions. Chromosome separation also includes formation of chromatid axes mediated by condensins, and ends with the disentangling of inter-sister catenation catalyzed by topoisomerase II (topo II).
Identifier: GO:0051304
Parent terms: is a cell cycle process; part of chromosome segregation
Child terms with annotated genes: mitotic sister chromatid separation (4); meiotic chromosome separation (2)
